double-strand break repair via nonhomologous end joining
Arabidopsis thaliana, Gene Ontology annotations

The repair of a double-strand break in DNA in which the two broken ends are rejoined with little or no sequence complementarity. Information at the DNA ends may be lost due to the modification of broken DNA ends. This term covers instances of separate pathways, called classical (or canonical) and alternative nonhomologous end joining (C-NHEJ and A-NHEJ). These in turn may further branch into sub-pathways, but evidence is still unclear.

Identifier: GO:0006303
Synonyms: NHEJ
Parent terms: is a double-strand break repair
Aspect: biological process
Evidence codes: IBA biological aspect of ancestor; IEA electronic annotation; IMP mutant phenotype; TAS traceable author statement

Genes annotated directly (10):
- ATM (Serine/Threonine-kinase ATM-like protein): acts upstream of or within, IMP PMID:25641249
- XRCC4 (DNA ligase IV-binding protein): involved in, IBA; IEA
- LIG6 (DNA LIGASE 6): acts upstream of or within, IMP PMID:25641249
- KU80 (Ku80 family protein): acts upstream of or within, TAS PMID:12182708; IMP PMID:25641249 | involved in, IEA; IBA
- Pol{lambda} (DNA polymerase lambda (POLL)): acts upstream of or within, IMP PMID:23660835 | involved in, IBA
- PARP2 (poly(ADP-ribose) polymerase): acts upstream of or within, IMP PMID:25641249
- KU70 (ATP-dependent DNA helicase 2 subunit Ku70-like protein): acts upstream of or within, IMP PMID:25641249 | involved in, IEA; IBA
- ATR (Ataxia telangiectasia-mutated and RAD3-like protein): acts upstream of or within, IMP PMID:25641249
- ATLIG4 (DNA ligase IV): acts upstream of or within, IMP PMID:25641249 | involved in, IBA
- ATXRCC1 (BRCT domain-containing DNA repair protein): acts upstream of or within, IMP PMID:25641249 | involved in, IEA

Genes annotated directly: involved in, IBA (5):
- AT1G19025 (DNA repair metallo-beta-lactamase family protein)
- AT2G45700 (sterile alpha motif (SAM) domain-containing protein)
- AT3G14890 (phosphoesterase)
- MRE11 (DNA repair and meiosis protein (Mre11))
- SNM1 (DNA repair metallo-beta-lactamase family protein)
